GO term: protein targeting
Species: Bos taurus
Database: Gene Ontology annotations
Description: The process of targeting specific proteins to particular regions of the cell, typically membrane-bounded subcellular organelles. Usually requires an organelle specific protein sequence motif.
Identifier: GO:0006605
Parent terms: is a establishment of protein localization
Child terms with annotated genes: protein targeting to membrane (81); protein targeting to vacuole (24); protein targeting to peroxisome (6); protein targeting to ER (60); protein targeting to Golgi apparatus (1)
Aspect: biological process
Evidence codes: IBA biological aspect of ancestor; IEA electronic annotation; ISS sequence or structural similarity

Genes annotated directly (5):
- AP4M1 (adaptor related protein complex 4 subunit mu 1): involved in, ISS; IBA; IEA
- CACNG3 (calcium voltage-gated channel auxiliary subunit gamma 3): involved in, ISS; IEA
- HAP1 (huntingtin associated protein 1): involved in, IBA
- TRAK2 (trafficking kinesin protein 2): involved in, IBA
- YWHAB (tyrosine 3-monooxygenase/tryptophan 5-monooxygenase activation protein beta): involved in, ISS

Genes annotated directly: involved in, IEA (9):
- A0A3Q1N2B6
- AP4B1 (adaptor related protein complex 4 subunit beta 1)
- HPS4 (HPS4 biogenesis of lysosomal organelles complex 3 subunit 2)
- SEC61G (SEC61 translocon subunit gamma)
- SORL1 (sortilin related receptor 1)
- TOMM20 (translocase of outer mitochondrial membrane 20)
- TOMM20L (translocase of outer mitochondrial membrane 20 like)
- VPS51 (VPS51 subunit of GARP complex)
- VPS52 (VPS52 subunit of GARP complex)

Further genes annotated to more specific terms (112):
Bos taurus (cattle) Metazoan signal recognition particle RNA (ENSBTAG00000060715.1), ZDHHC6, Bos taurus (cattle) Metazoan signal recognition particle RNA (ENSBTAG00000047140.2), Bos taurus (cattle) Metazoan signal recognition particle RNA (ENSBTAG00000047359.2), IGF2R, Bos taurus (cattle) Metazoan signal recognition particle RNA (ENSBTAG00000046896.3), SEC61A2, Bos taurus (cattle) Metazoan signal recognition particle RNA (ENSBTAG00000047359.3), LAPTM5, SRPRB, Bos taurus (cattle) Metazoan signal recognition particle RNA (ENSBTAG00000049700.1), NACA, RN7SL1, LONP2, HSPA5, Bos taurus (cattle) Metazoan signal recognition particle RNA (ENSBTAG00000065851.1), Bos taurus (cattle) Metazoan signal recognition particle RNA (ENSBTAG00000066728.1), VPS8, HACL1, Bos taurus (cattle) Metazoan signal recognition particle RNA (ENSBTAG00000048139.2), VPS4A, YIF1B, SRPRA, SRP54, SEC63,
VPS37D, SSR3, GOLGA7, SEC61A1, SRP68, BAG6, ZDHHC12, ZDHHC9, VPS54, ZDHHC21, SPCS3, Bos taurus (cattle) Metazoan signal recognition particle RNA (ENSBTAG00000047242.2), RTP3, Bos taurus (cattle) Metazoan signal recognition particle RNA (ENSBTAG00000060927.1), VPS37C, SEC62, ZDHHC22, RTP1, Bos taurus (cattle) Metazoan signal recognition particle RNA (ENSBTAG00000045781.2), Bos taurus (cattle) Metazoan signal recognition particle RNA (ENSBTAG00000048346.2), Bos taurus (cattle) Metazoan signal recognition particle RNA (ENSBTAG00000048103.3), SPCS2, Bos taurus (cattle) Metazoan signal recognition particle RNA (ENSBTAG00000048346.1), ZDHHC24, Bos taurus (cattle) Metazoan signal recognition particle RNA (ENSBTAG00000046487.2),
ZDHHC20, ZDHHC14, ZDHHC4, MON1B, PEX19, GNPTAB, TRAM2, LOC781197, G3X756, TRAM1L1, Bos taurus (cattle) Metazoan signal recognition particle RNA (ENSBTAG00000048139.3), SGTB, NCF1, Bos taurus (cattle) Metazoan signal recognition particle RNA (ENSBTAG00000049700.2), GCC2, RABGGTB, Bos taurus (cattle) Metazoan signal recognition particle RNA (ENSBTAG00000047947.2, ENSBTAG00000061067.1), Bos taurus (cattle) Metazoan signal recognition particle RNA (ENSBTAG00000045977.3), Bos taurus (cattle) Metazoan signal recognition particle RNA (ENSBTAG00000046487.3), SNX16, SPCS1, ZFYVE16, VPS37B, Bos taurus (cattle) Metazoan signal recognition particle RNA (ENSBTAG00000046896.2), MICALL1,
M6PR, ARL6, GGA3, Bos taurus (cattle) Metazoan signal recognition particle RNA (ENSBTAG00000057517.1), ZDHHC2, Bos taurus (cattle) Metazoan signal recognition particle RNA (ENSBTAG00000049551.1), EXOC4, NEDD4, AP3D1, CHM, F1MVC6, GOLPH3L, Bos taurus (cattle) Metazoan signal recognition particle RNA (ENSBTAG00000048103.2), VPS53, Bos taurus (cattle) Metazoan signal recognition particle RNA (ENSBTAG00000045977.2), Bos taurus (cattle) Metazoan signal recognition particle RNA (ENSBTAG00000047789.2), Bos taurus (cattle) Metazoan signal recognition particle RNA (ENSBTAG00000045781.3), SRP9, Bos taurus (cattle) Metazoan signal recognition particle RNA (ENSBTAG00000049551.2), TRAM1, MON1A, ZFAND6, Bos taurus (cattle) Metazoan signal recognition particle RNA (ENSBTAG00000046622.2), SRP19, SRP14,
SCARB2, RTP2, Bos taurus (cattle) Metazoan signal recognition particle RNA (ENSBTAG00000047006.2), LAMP2, CHMP4A, VPS41, PEX5, HSPA8, Bos taurus (cattle) Metazoan signal recognition particle RNA (ENSBTAG00000066315.1), SRP72, PEX16, SGTA
